microRNA set: GO0018107 peptidyl threonine phosphorylation
Species: Mus musculus
Database: miEAA, miRWalk GO mature

microRNAs (45):
- mmu-let-7b-5p
- mmu-mir-100
- mmu-miR-106a-5p
- mmu-miR-106b-5p
- mmu-miR-122-5p
- mmu-miR-124-3p
- mmu-miR-136-5p
- mmu-miR-140-5p
- mmu-miR-145a-5p
- mmu-miR-149-5p
- mmu-miR-15a-5p
- mmu-miR-16-5p
- mmu-miR-17-5p
- mmu-miR-181a-1-3p
- mmu-miR-181a-5p
- mmu-miR-190a-5p
- mmu-miR-195a-5p
- mmu-miR-199b-3p
- mmu-miR-19b-3p
- mmu-miR-205-5p
- mmu-miR-20a-5p
- mmu-miR-20b-5p
- mmu-miR-210-3p
- mmu-miR-223-3p
- mmu-miR-24-3p
- mmu-miR-26a-5p
- mmu-miR-297a-5p
- mmu-miR-301b-3p
- mmu-miR-30e-5p
- mmu-miR-324-3p
- mmu-miR-340-5p
- mmu-miR-34a-5p
- mmu-miR-34b-5p
- mmu-miR-34c-5p
- mmu-miR-362-5p
- mmu-miR-425-5p
- mmu-miR-449a-5p
- mmu-miR-451a
- mmu-miR-497a-5p
- mmu-miR-503-5p
- mmu-miR-541-5p
- mmu-miR-7b-5p
- mmu-miR-9-5p
- mmu-miR-92a-3p
- mmu-miR-93-5p
